Disease: seborrheic keratosis
Species: Mus musculus
Database: Alliance of Genome Resources disease annotations
Description: Benign eccrine poromas that present as multiple oval, brown-to-black plaques, located mostly on the chest and back. The age of onset is usually in the fourth or fifth decade.
Identifier: DOID:6498
Synonyms: keratosis seborrheica; seborrheic keratoses
Parent terms: is a keratosis; is a acanthoma; is a skin benign neoplasm
Evidence codes: IEA electronic annotation

Associated genes (2):
- Anxa1 (annexin A1): marker via orthology, IEA based on ANXA1 (Hsa)
- Pik3ca (phosphatidylinositol-4,5-bisphosphate 3-kinase catalytic subunit alpha): implicated via orthology, IEA based on PIK3CA (Hsa)
